Phenotype: abnormal nasal cartilage morphology
Species: Mus musculus
Database: Mouse Genome Informatics, Mammalian Phenotype annotations of single-gene genotypes
Description: any structural abnormality of any of the cartilaginous elements formed from hyaline cartilage that provide form and support to the nose
Identifier: MP:0031449
Parent terms: is a abnormal nose morphology; is a abnormal hyaline cartilage morphology
Child terms with annotated genes: abnormal nasal capsule morphology (19); abnormal nasal septum cartilage morphology (4); nasal cartilage hypoplasia (3); abnormal vomeronasal cartilage morphology (2)

Genes whose perturbation gives this phenotype (4):
- Hhat (hedgehog acyltransferase): Hhat<Tg(TFAP2A-cre)1Will>/Hhat<Tg(TFAP2A-cre)1Will> PMID:23055936
- Ccn2 (cellular communication network factor 2): Ccn2<tm1Kml>/Ccn2<tm1Kml> PMID:12736220
- Alx1 (ALX homeobox 1): Alx1<tm1Crm>/Alx1<tm1Crm> PMID:8673125; Alx1<em1Jian>/Alx1<em1Jian> PMID:35127681
- Gli3 (GLI-Kruppel family member GLI3): Gli3<Xt>/Gli3<Xt> PMID:6049666

Further genes annotated to more specific terms (22):
Tmem107, Gsc, Cdon, Ror2, Csgalnact1, Pax7, Ctnnb1, Pcsk6, Vax1, Dlx6, Pkdcc, Gas1, Satb2, Fgfr2, Bmp7, Pax6, Otx2, Chuk, Dlx5, Foxc1, Tcof1, pn
